Organism: Homo sapiens
Source: DisGeNET, all sources
Class: Disease or Syndrome

Score 0.1 to 0.3 (1):
- GATA3 (GATA binding protein 3)

Score below 0.1, mostly text-mined (14):
KL, RAPGEF5, ANG, CST3, GC, HSF1, HSPB1, HSPB2, PTH, RBP4, FGF23, HSPB3, ABCG2, OGA

Disease: Chronic kidney disease stage 2
UMLS: C2316786
